Relations of Homo sapiens TRMT6 in curated interaction databases, through Pathway Commons

TRMT6 interacts with ACAA1 (BioGRID) [PMID 33961781]; AP1G1 (BioGRID) [PMID 35831314]; ATF2 (BIND) [PMID 15546613]; ATP6V1B2 (BioGRID) [PMID 22939629]; BRD7 (BioGRID) [PMID 30940648]; CAND1 (IntAct/BioGRID) [PMID 21145461]; CAPZB (BioGRID) [PMID 35271311]; CKAP5 (IntAct/BioGRID) [PMID 26496610]; CREBBP (BIND) [PMID 15616580]; CUL3 (IntAct/BioGRID) [PMID 21145461]; DCP1A (IntAct/BioGRID) [PMID 26496610]; DDA1 (BioGRID) [PMID 37689310]; DDI2 (BioGRID) [PMID 26344197]; DDX5 (BioGRID) [PMID 26344197]; DNAJC17 (BioGRID) [PMID 26344197]; DUS3L (BioGRID) [PMID 26344197]; E2F1 (BIND) [PMID 10766737, 11799067]; E2F2 (BIND) [PMID 10766737]; E2F3 (BIND) [PMID 10766737]; E2F4 (BIND) [PMID 10766737, 11799067, 15525513, 15782160]; EIF2B1 (BioGRID) [PMID 26344197]; ELP3 (BIND) [PMID 15616580]; EPRS1 (BioGRID) [PMID 26344197]; ERBB2 (BIND) [PMID 15380516]; FKBP5 (BioGRID) [PMID 33961781, 35271311].
TRMT6 interacts with FOXJ1 (IntAct/BioGRID) [PMID 21988832]; FYN (BioGRID) [PMID 33961781]; FZR1 (BioGRID) [PMID 33306668]; GORASP2 (BioGRID) [PMID 35831314]; GRIA2 (IntAct/BioGRID) [PMID 26496610]; GRSF1 (BioGRID) [PMID 32877691]; H2BC10 (BioGRID) [PMID 34079125]; H2BC4 (BioGRID) [PMID 34079125]; H2BC6 (BioGRID) [PMID 34079125]; H2BC7 (BioGRID) [PMID 34079125]; H2BC8 (BioGRID) [PMID 34079125]; H3-3A (BIND/BioGRID) [PMID 15616580, 36089195]; H3-3B (BIND/BioGRID) [PMID 15616580, 36089195]; H3C1 (BioGRID) [PMID 36089195]; H3C10 (BioGRID) [PMID 36089195]; H3C11 (BioGRID) [PMID 36089195]; H3C12 (BioGRID) [PMID 36089195]; H3C2 (BioGRID) [PMID 36089195]; H3C3 (BioGRID) [PMID 36089195]; H3C4 (BioGRID) [PMID 36089195]; H3C6 (BioGRID) [PMID 36089195]; H3C7 (BioGRID) [PMID 36089195]; H3C8 (BioGRID) [PMID 36089195]; HHEX (IntAct/BioGRID) [PMID 21988832]; HLA-A (IntAct) [PMID 34591642].
TRMT6 interacts with HNF4A (BIND) [PMID 14988562]; HNMT (BioGRID) [PMID 35831314]; HNRNPR (BioGRID) [PMID 26344197, 35831314]; IFI16 (BioGRID) [PMID 31665637]; IFI35 (BIND) [PMID 15380516]; INPP4B (BioGRID) [PMID 35831314]; JUN (BIND/IntAct) [PMID 15546613, 25609649]; KAT5 (IntAct) [PMID 32814053]; KLHL22 (IntAct/BioGRID) [PMID 28514442, 33961781]; LAMTOR5 (BioGRID) [PMID 33961781]; LMO3 (IntAct) [PMID 32814053]; LRRC8E (IntAct/BioGRID) [PMID 28514442, 33961781]; MAP4K2 (BioGRID) [PMID 32640226]; MARS1 (BioGRID) [PMID 26344197]; MAX (BIND) [PMID 12808131]; MDM2 (BioGRID) [PMID 33961781]; MSH2 (BioGRID) [PMID 35831314]; MTREX (BioGRID) [PMID 26344197]; MYC (BIND) [PMID 12808131]; NANOG (BioGRID) [PMID 26687479]; NAPA (BioGRID) [PMID 26344197]; NCSTN (IntAct/BioGRID) [PMID 26496610]; NETO2 (IntAct/BioGRID) [PMID 26496610]; NMD3 (BioGRID) [PMID 26344197]; NTNG1 (BioGRID) [PMID 33961781].
TRMT6 interacts with NTRK1 (BioGRID) [PMID 25921289]; OGFR (BioGRID) [PMID 22863883]; OGT (BioGRID) [PMID 32994395]; POLR2A (BIND) [PMID 15899964]; POU5F1 (BioGRID) [PMID 26687479]; PPARD (IntAct/BioGRID) [PMID 26186194, 28514442, 33961781]; PPIA (IntAct) [PMID 32814053]; PRKN (BioGRID) [PMID 35256949]; PRNP (BioGRID) [PMID 36543142]; PSME3 (IntAct/BioGRID) [PMID 26186194, 28514442, 33961781]; PTGES3 (BioGRID) [PMID 33961781]; PTK2 (BioGRID) [PMID 26344197]; PUS1 (BioGRID) [PMID 26344197]; QARS1 (BioGRID) [PMID 26344197]; RAF1 (BioGRID) [PMID 36244648]; RANBP9 (BioGRID) [PMID 35833506]; RAP2A (BioGRID) [PMID 33961781]; RAPGEF2 (IntAct/BioGRID) [PMID 26496610]; RBL2 (BIND) [PMID 10766737, 15525513]; RDX (BioGRID) [PMID 26344197]; RNF123 (BioGRID) [PMID 29676528]; SEPTIN9 (BioGRID) [PMID 35831314]; SERBP1 (BioGRID) [PMID 35831314]; SETDB1 (IntAct) [PMID 32814053]; SHTN1 (BioGRID) [PMID 22863883].
TRMT6 interacts with SIRT1 (BioGRID) [PMID 33961781]; SMARCA4 (BIND) [PMID 15616580]; SNU13 (BioGRID) [PMID 26344197]; SNW1 (BioGRID) [PMID 26344197]; SRP9 (IntAct/BioGRID) [PMID 28514442, 33961781]; SSB (BioGRID) [PMID 26344197, 35271311]; STAU1 (BioGRID) [PMID 30948266]; STK24 (BioGRID) [PMID 26344197]; TAF1 (BIND) [PMID 12808131, 15899964]; TANK (IntAct/BioGRID) [PMID 30561431]; TARDBP (BioGRID) [PMID 35831314]; TERF2IP (BioGRID) [PMID 34079125]; TLN2 (BioGRID) [PMID 26344197]; TRIM67 (BioGRID) [PMID 36215168]; TRMT61A (IntAct/BioGRID/HPRD) [PMID 16043508, 22939629, 26186194, 26344197, 28514442, 33961781]; TTC4 (BioGRID) [PMID 26344197]; USE1 (IntAct) [PMID 19369418]; USP43 (IntAct/BioGRID) [PMID 26496610]; UTP14A (BioGRID) [PMID 26344197]; VPS35 (BioGRID) [PMID 22939629]; VPS37C (BioGRID) [PMID 33961781]; YWHAG (IntAct) [PMID 32814053]; ZC3H10 (BioGRID) [PMID 33961781]; ZNF330 (BioGRID) [PMID 34079125]; ZNG1A (IntAct/BioGRID) [PMID 26186194, 28514442, 33961781].
TRMT6 interacts with ZRANB1 (BioGRID) [PMID 33853758, 35944360].
TRMT6 is in a complex with TRMT61A (IntAct) [PMID 14681455, 16043508, 26470919, 29072297].